Gene set: rab
Organism: Homo sapiens
Source: Harmonizome dataset GeneRIF Biological Term Annotations
Set type: biological term
Association: gene-biological term associations from literature-supported statements describing functions of genes
Measurement: association by literature curation

Genes (73):
- VPS26A (VPS26 retromer complex component A)
- RAB40C (RAB40C, member RAS oncogene family)
- RAB6A (RAB6A, member RAS oncogene family)
- GDI2 (GDP dissociation inhibitor 2)
- RAB1B (RAB1B, member RAS oncogene family)
- KCNJ6 (potassium inwardly rectifying channel subfamily J member 6)
- RILP (Rab interacting lysosomal protein)
- ARF6 (ARF GTPase 6)
- RAB1A (RAB1A, member RAS oncogene family)
- MTOR (mechanistic target of rapamycin kinase)
- RAB27B (RAB27B, member RAS oncogene family)
- HOOK1 (hook microtubule tethering protein 1)
- TBC1D20 (TBC1 domain family member 20)
- CXCR4 (C-X-C motif chemokine receptor 4)
- EGFR (epidermal growth factor receptor)
- MIR200B (microRNA 200b)
- RAB4A (RAB4A, member RAS oncogene family)
- RAB5A (RAB5A, member RAS oncogene family)
- TBC1D4 (TBC1 domain family member 4)
- RBSN (rabenosyn, RAB effector)
- KDR (kinase insert domain receptor)
- PRKCI (protein kinase C iota)
- CRHR1 (corticotropin releasing hormone receptor 1)
- KCNJ5 (potassium inwardly rectifying channel subfamily J member 5)
- ARF1 (ARF GTPase 1)
- APPL2 (adaptor protein, phosphotyrosine interacting with PH domain and leucine zipper 2)
- RAB11FIP1 (RAB11 family interacting protein 1)
- PDCD6IP (programmed cell death 6 interacting protein)
- RABAC1 (Rab acceptor 1)
- GCC2 (GRIP and coiled-coil domain containing 2)
- RAB11A (RAB11A, member RAS oncogene family)
- RAB8A (RAB8A, member RAS oncogene family)
- CCR5 (C-C motif chemokine receptor 5)
- RAB14 (RAB14, member RAS oncogene family)
- RAB9A (RAB9A, member RAS oncogene family)
- CHM (CHM Rab escort protein)
- F7 (coagulation factor VII)
- MIR23B (microRNA 23b)
- RAB33B (RAB33B, member RAS oncogene family)
- KCNJ3 (potassium inwardly rectifying channel subfamily J member 3)
- APLNR (apelin receptor)
- RAB34 (RAB34, member RAS oncogene family)
- LEF1 (lymphoid enhancer binding factor 1)
- PRKCZ (protein kinase C zeta)
- TRPC6 (transient receptor potential cation channel subfamily C member 6)
- RAB10 (RAB10, member RAS oncogene family)
- MYO5B (myosin VB)
- RAB27A (RAB27A, member RAS oncogene family)
- MYO5C (myosin VC)
- APPL1 (adaptor protein, phosphotyrosine interacting with PH domain and leucine zipper 1)
- MICALL1 (MICAL like 1)
- TBC1D21 (TBC1 domain family member 21)
- AGFG1 (ArfGAP with FG repeats 1)
- NDRG2 (NDRG family member 2)
- RAB39B (RAB39B, member RAS oncogene family)
- CRACR2A (calcium release activated channel regulator 2A)
- RAB7A (RAB7A, member RAS oncogene family)
- GABARAPL2 (GABA type A receptor associated protein like 2)
- USP6 (ubiquitin specific peptidase 6)
- VPS26B (VPS26 retromer complex component B)
- TFRC (transferrin receptor)
- HINT1 (histidine triad nucleotide binding protein 1)
- SNCA (synuclein alpha)
- KCNA5 (potassium voltage-gated channel subfamily A member 5)
- RASA1 (RAS p21 protein activator 1)
- ARRB1 (arrestin beta 1)
- PROCR (protein C receptor)
- OCRL (OCRL inositol polyphosphate-5-phosphatase)
- AGTR1 (angiotensin II receptor type 1)
- MYO5A (myosin VA)
- TSHR (thyroid stimulating hormone receptor)
- CTNNB1 (catenin beta 1)
- EHD1 (EH domain containing 1)
